# OBP4 (AT5G60850) (part 4 of 4)

Organism: Arabidopsis thaliana
Source: AGRIS AtRegNet

DAP-seq targets, PMID 27203113, continued:
AUG7, AUR2, AUX1, AVA-P2, AVA-P4, AXR1, AXR3, AXS2, AZG2, AZI1, B ALPHA, B120, B160, B73, BAG1, BAG2, BAG5, BAM1, BAM2, BAM3, BAM5, BAM6, BAS, BAS1, BAT1,
BBC1, BBX12, BBX13, BBX15, BBX17, BBX18, BBX19, BBX21, BBX29, BBX8, BCA3, BCA6, BCAT-2, BCAT7, BCCP2, BCDH BETA1, BCE2, BCP1, BEE1, BEH3, BEL1, BES1, BETA-OHASE 1, BETA-OHASE 2, BETA-UP,
BG3, BG5, BGAL1, BGAL14, BGAL17, BGAL2, BGAL3, BGAL9, BGLU15, BGLU19, BGLU2, BGLU24, BGLU28, BGLU29, BGLU31, BGLU32, BGLU36, BGLU40, BGLU42, BGLU47, BGLU7, BG_PPAP, bHLH071, bHLH093, bHLH104,
bHLH121, BHLH32, BHLH92, BI1, BIG, BIK1, BIM1, BIO2, BIP2, BKI1, BLH11, BLH2, BLH3, BLH4, BLH5, BLH7, BLI, BLT, BMY3, BOA, BOB1, BON1, BON2, BON3, BOP1,
BOP2, BOR1, BOU, BPA1, BPC3, BPM2, BPM3, BPS2, BR6OX2, BRC1, BRCA1, BRD4, BRG1, BRG2, BRH1, BRI1, BRL1, BRL3, BRS1, BRX, BRX-LIKE3, BRXL1, BRXL4, BSK1, BSK3,
BSK5, BSK7, BSL3, BST1, BT1, BT2, BT5, BTR1L, BUB3.2, BUBR1, BUD2, bZIP, bZIP16, bZIP19, bZIP2, BZIP25, BZIP27, bZIP3, bZIP42, bZIP43, bZIP5, bZIP6, BZIP60, bZIP7, bZIP70,
bZIP75, BZIP9, BZO1, BZS1, C/VIF1, C4H, CAB2, CAD1, CAF1, CAF2, CALS1, CALS5, CalS7, CAM5, CAM6, CAND1, Cand7, CAP1, CAS1, CASP3, CASP5, CAT2, CAT4, CAX1, CAX2,
CAX3, CAX4, CAX5, CAX7, CB5-B, CB5-C, CB5-D, CB5-E, CBF2, CBF4, CBL, CBL10, CBL2, CBSX6, CCA1, CCB1, CCB3, CCC1, CCD7, CCD8, CCH, CCMH, CCP1, CCP2, CCT,
CCT2, CDC20.2, cdc2cAt, CDEF1, CDF1, CDF2, CDF3, CDI, CDKB2;2, CDKC2, CDKC;1, CDKD1;1, CDPK1, CDPK19, CDPK6, CDPK9, CDS2, CDS4, CDS5, CDT1A, CDT1B, CEL2, CEL3, CEN2, CEP3,
CER10, CER2, CER7, CERK1, CES, CES101, CESA1, CESA10, CESA2, CESA4, CESA9, CH1, CHL-CPN10, ChlAKR, CHR17, chr31, CHR38, CHR40, CHR5, CHUP1, CHX10, CHX16, CHX18, CHX20, CHX23,
CHX24, CHX27, CIB22, CIB5, cICDH, CID12, CID13, CID3, CID4, CID5, CID7, CID9, CIL, CIP111, CIP8, CIPK1, CIPK12, CIPK15, CIPK17, CIPK20, CIPK21, CIPK22, CIPK23, CIPK25, CIPK4,
CIPK7, ckl10, ckl12, CKL13, CKL2, ckl5, CKL6, ckl8, CKS, CKS1, CKX3, CKX6, CKX7, CLA1, CLC-B, CLC-C, CLC2, CLE11, CLE14, CLE16, CLE18, CLE19, CLE2, CLE20, CLE21,
CLE22, CLE25, CLE26, CLE4, CLE40, CLE41, CLE42, CLE43, CLE44, CLE45, CLE5, CLE6, CLE7, CLE8, CLE9, CLH2, CLL2, CLO4, CLP2, CLPB3, CLPB4, CLPR1, CLPR4, CLUB, CLV1,
CM1, CML11, CML41, CMPG1, CMPG2, CMT1, CMT2, CMT3, CNBT1, CNGC14, CNGC15, CNGC17, CNGC18, CNGC5, CNGC8, CNI1, CNX1, CNX2, CNX5, COAD, COBL11, COI1, COL2, COL5, COL9,
COP1, COP9, COPT3, COPT4, COR27, COX10, COX15, COX6B, CP1, CP29, CPD, cpHsc70-2, CPI1, CPK1, CPK13, CPK18, CPK21, CPK28, CPK29, CPK30, CPK34, CPK6, CPK9, CPL3, CPN60A,
Cpn60beta2, CPSF160, CPSF73-II, cPT9, CRA1, CRC, CRCK1, CRCK3, CRF1, CRF11, CRF2, CRF3, CRF4, CRF7, CRK, CRK1, CRK10, CRK18, CRK19, CRK24, CRK3, CRLK2, CRR3, CRR42, CRT3,
CRY1, CRY2, CRY3, CSD1, CSD2, CSDP1, CSI1, CSLA01, CSLA02, CSLA03, CSLA11, CSLB06, CSLC04, CSLC5, CSLD4, CSLE1, CSLG3, CSN5A, CSN5B, CSN6B, CSP3, CSR1, CSTF77, CSY2, CSY3,
CSY5, CTEXP, CTF2B, CUC1, CUC2, CUC3, CVP2, CW14, CW9, CWINV2, CXE17, CYC1BAT, CYCA1;1, CYCA2;3, CYCA2;4, CYCA3;4, CYCB2;2, CYCB3;1, CYCD1;1, CYCD3;1, CYCD3;2, CYCD3;3, CYCD4;1, CYCD4;2, CYCH;1,
CYCJ18, CYCP3;2, CYCP4;1, CYCT1;2, CYL1, CYN, CYP5, CYP51G1, CYP51G2, CYP702A8, CYP704A1, CYP704B1, CYP705A13, CYP705A24, CYP705A3, CYP705A4, CYP705A5, CYP705A9, CYP706A6, CYP707A1, CYP707A3, CYP708A2, CYP709B1, CYP715A1, CYP718,
CYP71A14, CYP71A18, CYP71A23, CYP71A24, CYP71A27, CYP71B18, CYP71B19, CYP71B2, CYP71B20, CYP71B21, CYP71B22, CYP71B6, CYP722A1, CYP724A1, CYP72A15, CYP72A7, CYP72C1, CYP735A2, CYP76C2, CYP76C6, CYP77B1, CYP78A5, CYP78A8, CYP79B2, CYP81D1,
CYP81D11, CYP81D5, CYP81F2, CYP84A4, CYP86A1, CYP86A2, CYP86A4, CYP86C1, CYP86C2, CYP87A2, CYP89A5, CYP90D1, CYP91A2, CYP94D2, CYP96A1, CYP96A4, CYP97A3, CYP97B3, CYP98A9, CYS1, CYS2, CYTC-2, CYTC6A, CZF1, D6PK,
D6PKL1, D6PKL2, DA1, DABB1, DAD1, DAD2, DAF1, DAG1, DAR3, DAR6, DAU2, DBE1, DBP1, DCL1, DCL3, DCL4, DCP1, DDB2, ddf2, DDI1, DEAR2, DEG1, DEG11, DEG12, DEG15,
DEG2, DEG8, DEG9, DEK1, DEL1, DELTA-VPE, DER1, DES-1-LIKE, DEX1, DFB, DFC, DFL1, DFL2, DGAT2, DGAT3, DGK3, DGK5, DGK6, DGK7, DGL, DGR1, DGS1, DHAR3, DHDPS1, DHDPS2,
DHNAT1, DHS, DHS1, DIM1B, DIN11, DIN2, DIP2, DIR1, DIR6, DJ1A, DJ1F, DL1C, DL1D, DL3, DMC1, DME, DML1, DML2, DMP2, DMP7, DMR6, DOF2, DOF2.4, DOG1, DOGT1,
DOR, DOT3, DOT5, DPA, DPE1, DPL1, DPMS3, DRB4, DRD1, DREB19, DREB26, DREB2A, DRIP2, DRM2, DRM3, DRNL, DRP3A, DRP5A, DRT100, DRT101, DSEL, DSI-1VOC, DTA2, DTA4, DUF4,
DUF6, DUF8, DUR, DWA3, DWF1, DXPS1, DYL1, E1 ALPHA, E12A11, E13L3, EB1a, EBF1, EBF2, EBP, EBS1, EBS3, EBS5, ECA1, ECA3, ECH2, ECIP1, ECT1, ECT3, ECT6, ECT8,
ECT9, EDA10, EDA11, EDA12, EDA14, EDA16, EDA18, EDA21, EDA24, EDA3, EDA30, EDA34, EDA36, EDA40, EDA6, EDA9, EDD1, EDR1, EDR2, EDS5, eEF-1Bb1, EEL, EFE, EFS, EGL3,
EGY1, EHB1, EHD1, EHD2, EICBP.B, EIF2 ALPHA, EIF4A-2, EIF4A1, EIF4B1, eIF6A, EIN3, EIR1, ELC-Like, ELF3, ELF4-L2, ELF5A-1, ELF6, ELF8, ELIP1, ELO1, ELP1, emb1027, EMB1030, emb1067, EMB1080,
EMB1135, emb1138, EMB1144, emb1187, EMB1241, emb1273, emb1345, emb1379, emb1441, EMB1444, EMB1467, emb1644, emb1688, EMB1691, EMB1895, emb1967, emb1974, emb1997, emb2170, EMB2279, EMB2369, EMB2423, emb2458, EMB25, EMB269,
EMB2719, EMB2729, emb2731, emb2734, emb2735, emb2742, emb2746, EMB2752, EMB2753, EMB2758, EMB2759, EMB2761, EMB2763, EMB2769, EMB2771, EMB2794, EMB2795, EMB2799, EMB2816, EMB2820, EMB3011, EMB3012, EMB3113, EMB3120, EMB3123,
EMB3137, EMB3142, EMB3144, EMB3147, EME1A, EME1B, EMF2, ENGase85B, ENODL1, ENODL16, ENODL18, ENODL4, ENODL5, ENODL9, ENP, ENT4, EOL1, EP1, EPF2, EPR1, EPS1, ER, ERCC1, ERD1, ERD2B,
ERD4, ERD5, ERD6, ERF10, ERF104, ERF110, ERF13, ERF4, ERF73, ERG28, ERL2, ERO2, Erv1, ESC, ESD4, ESE1, ESE3, ESL1, ESP, ESP1, ESR1, ETFQO, ETL1, ETO1, EXL2,
EXL4, EXL5, EXL7, EXLA2, EXO70A1, EXO70A3, EXO70E1, EXO70F1, EXPA1, EXPA14, EXPA15, EXPA19, EXPA22, EXPA23, EXPA4, EXPA6, EXPA9, EXPB1, EXPB2, EXPB3, EXT12, EXT13, EXT3, EXT4, F8H,
FAB1A, FAB1C, FAC1, FACE2, FACT, FAD2, FAD3, FAF1, FAF2, FAF3, FAH2, FANCM, FAP1, FAP2, FAR4, FAR5, FAR8, FAS1, FAS2, FATB, FBA4, FBA5, FBH2, FBR12, FBW2,
FC2, FCA, FD, FdC2, FDH, FED A, FER1, FES1, Fes1C, FEZ, FH6, FHL, FHY3, FIB2, FIB4, FIM1, FIP1, FIP2, FIP37, FIS1B, FIS2, FKBP13, FKD1, FKF1, FLA11,
FLA14, FLA15, FLA16, FLA17, FLA18, FLA2, FLA5, FLK, FLP, FLS1, FLS3, FLS6, FLU, FMA, FMO GS-OX1, FMO GS-OX3, FMO GS-OX4, FMO GS-OX5, FNR2, FOA1, FOLB3, FOLK, FOP1, FP3, FP6,
FPA, FPF1, FQR1, FRA1, FRA8, FRB1, FRK1, FRO1, FRO8, FRS3, FRS4, FRS5, FRS8, FRU, FT, FT1, FTIP1, FTRA2, FTSH12, ftsh7, ftsh9, FTSZ1-1, FTSZ2-1, FUG1, FUM1,
FUM2, FUS12, FUS9, FUT2, FUT3, FUT4, FUT5, FUT6, FY, FYPP3, FZL, FZR2, G-TMT, G18E, G2484-1, G3Pp5, G6PD1, G6PD2, GA1, GA20OX1, GA20OX2, GA20OX3, GA2OX2, GA2OX4, GA2OX7,
GA3OX1, GA3OX2, GA3OX3, GA3OX4, GAD2, GAD3, GAD4, GAE4, GAE5, GAE6, GAI, GalAK, GALS1, GALS3, GALT1, GAMMA-TIP, GAMT1, GAMT2, GAPA-2, GAS41, GASA4, GATA1, GATA11, GATA12, GATA13,
GATA15, GATA19, GATA20, GATA23, GATA27, GATA3, GATA5, GATA6, GATA9, GATL2, GATL3, GATL5, GATL7, GAUT1, GAUT12, GAUT13, GAUT14, GAUT7, GBF6, GC1, GC4, GCR1, GDAP1, GDCH, GDI1,
GDPD4, GDPD5, GDU3, GDU4, GDU7, GFAT, GGPS2, GGPS3, GGT1, GH3.1, GH3.17, GH3.4, GH3.9, GH9A4, GH9B1, GH9B18, GH9B5, GH9B8, GH9C2, GHS1, GID1A, GID1B, GID1C, GIF3, GIK,
GILT, GIS, GIS2, GK-1, GL2, GL22, GL3, GLC, GlcNAc1pUT1, GlcNAc1pUT2, GLIP4, GLIP7, GLK2, GLR1.1, GLR1.3, GLR2.1, GLR2.2, GLR2.4, GLR2.5, GLR2.6, GLR2.7, GLR3.5, GLR3.6, GLT1, GLTP2,
GLU1, GLU2, GLUR2, GLX2-1, GLX2-5, GLYI8, GLYR1, GLYR2, GMI1, GMII, GNA1, GNC, GolS1, GolS4, GONST2, GONST4, GORK, GOS12, GP ALPHA 1, GPAT1, GPAT3, GPAT4, GPAT6, GPAT9, GPDHp,
GPK1, GPP1, GPT1, GPX2, GPX4, GPX5, GR-RBP3, GR1, GRF1, GRF11, GRF2, GRF3, GRF4, GRF5, GRF6, GRF8, GRF9, GRI, GRIK1, GRIK2, GRL, GRP-3, GRP16, GRP17, GRP2B,
GRP3S, GRV2, GRX480, GRXC1, GS1, GS2, GSK1, GSL03, GSL04, GSL09, GSL1, GSL10, GSL11, GSL12, GSNAP, GSR2, GSTF10, GSTF11, GSTF5, GSTF7, GSTL3, GSTT2, GSTU10, GSTU11, GSTU12,
GSTU20, GSTU21, GSTU25, GSTU27, GSTU3, GSTU4, GSTU5, GSTU9, GT-1, GT13, GT18, GTB1, GTE8, GTG1, GTR2, GulLO3, GUS1, GUS2, GUS3, GUT1, GUT15, GYRA, GYRB1, GYRB2, GYRB3,
H2AXA, HA1, HA11, HA2, HA3, HA6, HA8, HA9, HAC5, HAE, HAF01, HAG2, HAI2, HAI3, HAK5, HAM1, HAM4, HAOX1, HAP13, HAP8, HAT1, HAT14, HAT3, HAT9, HB-1,
HB-12, HB-3, HB-7, HB-8, HB1, HB16, HB17, HB2, HB21, HB22, HB24, HB30, HB32, HB33, HB34, HB4, HB5, HB51, HB53, HB6, HCC1, HCF106, HCF107, HCF152, HCF153,
HCF243, HCF244, HCHIB, HDA14, HDA15, HDA6, HDA7, HDA9, HDG1, HDG10, HDG12, HDG2, HDG3, HDG4, HDG7, HDG8, HDH, HDR, HDS, HEC2, HEMA2, HEMA3, HEME2, HEMG2, HEN2,
HEXO3, HGL1, HHP2, HIK, HINT 2, HIPL2, HIPP20, HIPP21, HIPP25, HIPP27, HISN6B, HIT1, HIT3, HK5, HKT1, HLL, HLS1, HMA2, HMA4, HMG1, HMG2, HMGB1, HMGB5, HMGB6, HMGS,
HMT-1, HO2, HOL1, HON5, Hop1, HOS15, HP6, HPL1, HR1, HRB1, HSBP, HSFA1D, HSFA3, HSFA6B, HSFA7A, HSFB3, HSFB4, HSI2, HSL1, HSL2, HSP17.4, HSP18.2, Hsp70-15, Hsp70-2, HSP81-2,
HSP81-3, HSPRO2, HST, HTA2, HTA6, HTR11, HUA2, HUB1, HVA22A, HVA22D, HVA22E, HVA22F, HVA22H, HVT1, HWI1, HWS, HXK1, HXK2, HXK3, HYL1, HYR1, IAA13, IAA14, IAA2, IAA28,
IAA31, IAA9, IAGLU, IAMT1, IAR4, IBH1, IBM1, IBR3, IBR5, ICE1, ICK1, ICK3, ICK5, ICL, ICME-LIKE2, ICR1, IDD1, IDD11, IDD12, IDD14, IDD16, IDD2, IDD7, IDH-IV, IDH-VI,
IDH1, IDH2, IDL3, IDL4, IDN2, IGMT2, IIL1, ILA, ILL3, ILL5, ILP1, ILR3, IMB1, IMPA-5, IMPA-9, INO80, INT1, IP5PI, IP5PII, iPGAM1, IPK1, IPK2a, IPMI2, IPS1, IPT2,
IPT5, IPT7, IPT8, IQD12, IQD13, IQD14, iqd17, IQD18, IQD20, iqd21, IQD22, IQD24, IQD25, IQD26, IQD27, IQD28, IQD29, IQD3, IQD30, iqd32, iqd33, Iqd4, IQD5, IQD6, IRE1-1,
IRE1A, IREG1, IRT1, IRT3, IRX1, IRX12, IRX14, IRX14-L, IRX9, ISU1, ITN1, ITPK4, J8, JAL23, JAL34, JAZ10, JAZ11, JKD, JLO, JMJ14, JMJ18, JMT, JOSL, JR1, JRG21,
KAC2, KAN2, KAT1, KAT3, KCO3, KCO5, KCR1, KCS10, KCS15, KCS18, KCS19, KCS21, KCS3, KCS5, KCS8, KCS9, KDTA, KEA1, KICP-02, KIN10, Kin3, KINESIN-13A, KIPK, KLCR1, KMS1,
KMS2, KNAT2, KNAT3, KNAT4, KNAT5, KNAT6, KNAT7, KNU, KP1, KRP2, KRP6, KT1, KUF1, KUP11, KUP3, KUP5, KUP6, KUP7, KUP9, La2, LAC1, LAC13, LAC5, LAC6, LAC7,
LAC8, LACS3, LACS8, LACS9, LAG13, LARP1c, LARP6a, LAS, LAX1, LAX2, LAX3, LBD1, LBD15, LBD18, LBD2, LBD20, LBD33, LBD4, LBD42, LBD7, LBO1, LCB1, LCR, LCR12, LCR15,
LCR19, LCR23, LCR25, LCR29, LCR31, LCR32, LCR34, LCR39, LCR4, LCR41, LCR43, LCR44, LCR47, LCR48, LCR5, LCR50, LCR54, LCR57, LCR59, LCR60, LCR67, LCR69, LCR7, LCR84, LCR85,
LD, LDA, LDL2, LEA, LEC2, LECRKA4.2, LEP, LETM1, LEW1, LFY, LGO, LHCA2, LHCA4, Lhca5, LHCB2.1, LHCB4.2, LHT1, LHT7, LHW, LHY, LIF2, LigB, LINC2, LINC3, LIP1,
LNG2, LNO1, LOG1, LOG2, LOG3, LOG4, LOG5, LOG6, LOH2, LOJ, LOL2, LON1, LON4, LOX1, LOX3, LOX5, LOX6, LP1, LPA19, LPA2, LPAT2, LPD1, LPP4, LPR1, LPR2,
LpxK, LRB1, LrgB, LRL2, LRR XI-23, LRX3, LSD1, LSF1, LSH1, LSH10, LSH2, LSH5, LSH7, LSH8, LSH9, LSM1A, LSM3B, LSU4, LTA2, LTA3, LTI30, LTI78, LTL1, LTP, LTP12,
LTP2, LUG, LUL3, LUL4, LUP1, LUP2, LUP5, LURE1.3, LURP1, LYK4, LYM2, LysoPL2, M17, MAA3, MAB1, MAF3, MAF5, MAG1, MAKR1, MAKR2, MAKR3, MAKR5, MAKR6, MAML-4, MAN7,
MAP1A, MAP2A, MAP65-1, MAP65-5, MAP65-7, MAP65-8, MAP65-9, MAP70-1, MAP70-3, MAP70-5, MAPKKK14, MAPKKK15, MAPKKK16, MAPKKK17, MAPKKK18, MAPKKK5, MAPKKK6, MAPKKK7, MAPR3, MAX2, MBAC1, MBD02, MBD10, MBD11, MBD13,
MBD7, MBD9, MBR1, MC8, MCM4, MCM5, MCM6, MCM9, MCT1, MED19A, MEE13, MEE15, MEE18, MEE21, MEE22, MEE29, MEE44, MEE47, MEE53, MEE55, MEE59, MEE62, MEE65, MEE8, MEF19,
MEF20, MEKK3, MEMB11, MES1, MES10, MES11, MES12, MES14, MES15, MES16, MES19, MES3, MES6, MES7, MFDX1, MGL, MGP, MGP1, MGP2, MGT5, MGT7, MHK, MHX, MIF3, MIOX1,
MIOX5, MIPS3, MIR156c, MIR156g, MIR157a, MIR159b, MIR160a, MIR160b, MIR160c, MIR161, MIR162b, MIR164c, MIR165a, MIR165b, MIR166a, MIR166b, MIR166c, MIR166e, MIR167a, MIR167c, MIR168a, MIR168b, MIR169c, MIR169f, MIR169i,
MIR169n, MIR172a, MIR172d, MIR173, MIR319b, MIR393b, MIR394a, MIR396b, MIR397a, MIR399a, MIR399c, MIR403, MIR404, MIR405d, MIR407, MIR416, MIR417, MIR418, MIR447b, MIR472, MIR778, MIR822, MIR827, MIR831, MIR834,
MIR849, MIR858a, MIR862, MIR863, MIR865, MIR866, MIR867, MIRO1, MIS12, MKK3, MKK4, MKK7, MKP1, ML1, ML2, ML5, MLH1, MLH3, MLO1, MLO10, MLO11, MLO12, MLO13, MLO14, MLO2,
MLO4, MLO6, MLO8, MLO9, MLP165, MLP329, mMDH1, mMDH2, MMZ1, MMZ2, MMZ3, MNS1, MNS2, MNS3, MOB1-like, MOD1, MOL1, MOM, MOP10, MOR1, MORF4, MOS4, MP, MPB2C, MPC,
MPK1, MPK10, MPK18, MPK19, MPK20, MPK5, MPK7, MPL1, MPPalpha, MRE11, MRH6, MRL1, MRLK, MRN1, MRPL11, MS3, MS5, MSBP1, mSFC1, MSH1, MSH3, MSH4, MSH6, MSI3, MSL10,
MSL5, MSL6, MSL9, MSR1, MSRB2, MSRB6, MSRB7, MSRB8, MSS1, MSS3, MST1, MT2A, MTACP-1, MTHFR2, MTM2, MTN1, MTO2, MUB1, MUB6, MUG1, MUG6, MUM2, MUR4, MUS81, MUTE,
MVD1, MYA2, MYB0, MYB101, MYB102, MYB104, MYB105, MYB106, MYB107, MYB11, MYB113, MYB116, MYB117, MYB118, MYB119, MYB12, MYB14, MYB15, MYB16, MYB17, MYB2, MYB20, MYB22, MYB23, MYB26,
MYB27, MYB28, MYB3, MYB305, MYB31, MYB33, MYB34, MYB36, MYB3R-4, MYB40, MYB47, MYB48, MYB49, MYB4R1, MYB50, MYB51, MYB52, MYB54, MYB55, MYB58, MYB59, MYB6, MYB60, MYB61, MYB62,
MYB64, MYB66, MYB68, MYB7, MYB70, MYB72, MYB73, MYB77, MYB78, MYB79, MYB80, MYB81, MYB82, MYB84, MYB85, MYB86, MYB87, MYB9, MYB92, MYB93, MYB96, MYB97, MYBC1, MYBL2, MYC2,
MYC3, MYC4, MYR1, NAC001, NAC005, NAC007, NAC011, NAC014, NAC019, NAC028, NAC036, NAC038, NAC042, NAC044, NAC046, NAC047, NAC050, NAC052, NAC057, NAC061, NAC062, NAC066, NAC069, NAC071, NAC073,
NAC074, NAC075, NAC077, NAC080, NAC083, NAC084, NAC088, NAC096, NAC097, NAC099, NAC101, NAC103, NAC105, NAC2, NAC3, NAC6, NADK1, NADP-ME2, NADP-ME3, NAKR3, NAM, NANA, NAP, NAP1;3, NAP5,
NAPRT1, NAS4, NAT7, NAT8, NCED3, NCED6, NCED9, NDA2, NDB1, NdhL, NDL1, NDPK2, NDT1, NDT2, NEDD1, NEK2, NEK3, Nek7, NET1A, NET1B, NET1C, NF-YA2, NF-YA3, NF-YA5, NF-YA6,
NF-YA9, NF-YB10, NF-YB3, NF-YB5, NF-YC12, NF-YC7, NF-YC8, NFC5, NFU1, NFU3, NGA1, NGA4, NHD2, NHL12, NHL2, NHL25, NHL3, NHX1, NHX2, NHX5, NHX6, NHX8, NIA1, NIA2, NIC3,
NIG1, NIK1, NIK2, NIK3, NIMIN-2, NIMIN1, NINJA, NIP2;1, NIP3;1, NIP4;2, NIP5;1, NIT3, NKS1, NLA, NLM1, NLP7, NMNAT, NMT2, NOI, NOP56, NP3, NPC3, NPH3, NPH4, NPR1,
NPR3, NPSN13, NPY3, NRAMP1, NRAMP2, NRB4, NRP1, NRPA1, NRPB10, NRPB3, NRPB4, NRPB7, NRPB8A, NRPB9B, NRPC1, NRPC2, NRPD1A, NRPD1B, NRPD2A, NRPD2B, NRPE5, NRT1.1, NRT1.5, NRT1.7, NRT1.9,
NRT1:2, NRT2.2, NRT2.3, NRT2.4, NRT2.6, NRT2.7, NRT2:1, NS1, NSH3, NSH5, NST1, NTL, NTL8, NTL9, NTMC2T5.1, NTMC2T6.1, NTRA, NUB, NUB1, NUC, NUDT2, NUDT20, NUDT22, NUDT3, NUDT8,
NUDX19, NUDX25, NUDX27, OASA2, OASC, OBE1, OBP2, OBP3, OCT1, OCT4, OFP1, OFP12, OFP13, OFP14, OFP16, OFP17, OFP3, OFP5, OFP6, OFP7, OFP8, OFP9, OLEO1, OLEO3, OLI2,
OMR1, OMT1, OPR3, OPS, OPT3, ORC3, ORC4, ORC5, ORC6, ORP2A, ORP4C, ORTHL, OSB1, OSB3, OTLD1, OVA1, OVA2, OVA6, OVA9, OXP1, OXS2, OXS3, OZS1, P58IPK, P5CS2,
PA2, PA200, PAA1, PAB1, PAB2, PAD3, PAD4, PAE1, PAE2, PAF1, PAH1, PAH2, PAL2, PAL3, PAN, PAO1, PAO5, PAP1, PAP10, PAP12, PAP14, PAP15, PAP2, PAP20, PAP25,
PAP26, PAP28, PAP3, PAPP2C, PARG2, PARP2, PAS2, PAT1, PATL1, PBB2, PBE1, PBL1, PBP1, PBRP, PC1, PCB2, PCFS4, PCK1, PCR11, PCR2, PDAT, PDC3, PDCB1, PDCB4, pde194,
PDE338, PDE340, PDE345, PDF1.2, PDF1.2c, PDF1.5, PDF1B, PDF2, PDF2.1, PDF2.5, PDIL2-2, PDIL5-1, PDIL5-3, PDIL5-4, PDLP1, PDLP3, PDLP6, PDLP7, PDLP8, PDV1, PE11, PECT1, PEI1, PELPK2, PEN1,
PEN2, PEP, PEPC1, PER4, PERK12, PERK14, PERK3, PERK8, PEX1, PEX11A, PEX11B, PEX12, PEX22, PEX4, PEX6, PFA-DSP2, PFD3, PFD5, PFD6, PFI, PFK1, PFK6, PFK7, PG1, PG2,
PGDH, PGI1, PGK1, PGL1, PGL5, PGLP2, PGM, PGM2, PGP1, PGP10, PGR3, PGSIP3, PGSIP7, PHB, PHB5, PHO1, PHO1;H1, PHO2, PHOS32, PHOT2, Phox1, Phox2, Phox3, PHR1, PHS1,
PHT1;2, PHT1;4, PHT1;5, PHT1;8, PHT3;3, PHT4;2, PHV, PHYC, PHYE, PHYLLO, PI-4KBETA2, PI4K GAMMA 7, PIA1, PID, PID2, PIF3, PIF7, PIL2, PIL5, PIN1, PIN3, PIN4, PIN6, PIN8, PIP1;4,
PIP1B, PIP1C, PIP2;5, PIP2;8, PIP2A, PIP2B, PIP3, PIP5K1, PIP5K2, PIP5K3, PIP5K9, PIRL4, PIRL5, PIRL6, PIRL9, PIS1, PIT1, PK1B, PKDM7D, PKP-BETA1, PKR2, PKS1, PKT3, PLA2-ALPHA, PLAT3,
PLC1, PLC5, PLC9, PLDDELTA, PLDGAMMA1, PLDP1, PLIM2b, PLL1, PLL3, PLP3a, PLP4, PLP9, PLPB, PLR1, PLT1, PLT2, PMAT1, PMDH1, PME1, PME2, PME3, PME44, PME5, PMEPCRA, PMEPCRF,
PMP, PMR5, PMT1, PMT5, PMT6, PNC2, PnsL3, POK, POK1, POLD4, POLGAMMA1, POLH, Pol{lambda}, POP2, POP4, POR C, PORA, PP2-A1, PP2-A10, PP2-A12, PP2-A13, PP2-A14, PP2-A2, PP2-A6, PP2-A8,
PP2-A9, PP2-B1, PP2-B14, PP2-B5, PP2C52, PP2C74, PPa1, PPa3, PPa4, PPa5, PPC1, PPC2, PPC3, PPC4, PPCK1, PPH, PPI2, PPL1, pPLAIIIbeta, PPOX, PPT1, PPX2, PR-1-LIKE, PRA1.B2, PRA1.G2,
PRE1, PRE5, PREP2, PRF1, PRK, PRK2A, PRK5, PRMT1A, PRMT3, PRMT7, PRN, PROPEP2, PROPEP3, PROPEP4, PROPEP5, PRORP1, PROT2, PRP2, PRP39-2, PRP4, PRP40A, PRPS20, PRR1, PRR2, PRR3,
PRR7, PRS, PRS2, PRT6, PRXCA, PRXCB, PRXQ, PSAO, PSBP-1, PSBW, PSD3, PSI-P, PSK1, PSK3, PSK4, PSK5, PSK6, PSL4, PSRP2, PSRP6, PSY1R, PTAC4, PTAC9, PTB1, PTB3,
PTF1, PTI1-4, PTL, PTM, PTR1, PUB12, PUB13, PUB15, PUB17, PUB22, PUB23, PUB25, PUB26, PUB29, PUB39, PUB4, PUB43, PUB8, PUB9, PUCHI, PUM1, PUM10, PUM11, PUM12, PUM2,
PUM3, PUM4, PUM5, PUM7, PUM8, PUM9, PUP19, PUP2, PUP5, PUP6, PUR ALPHA-1, PUR5, PUR7, PUT2, PUX3, PWD, PXY, PYK10, PYL1, PYL10, PYL12, PYL3, PYL4, PYL6, PYL7,
PYR1, QRT3, QSOX2, QUL1, QWRF2, QWRF3, QWRF4, QWRF8, RAB7A, RAB7B, RABA1b, RABA1d, RABA2b, RABA2D, RABA5d, RABA5E, RABB1a, RABC2A, RABG3A, RABG3B, RABH1e, RAC10, RAC2, RAC6, RAD23D,
RAD4, RAD5, RAD50, RAD51B, RAD54, RAD9, RALFL12, RALFL19, RALFL20, RALFL21, RALFL22, RALFL24, RALFL27, RALFL28, RALFL29, RALFL30, RALFL34, RALFL5, RALFL8, RAN1, RAN4, RanBPM, RANGAP1, RANGAP2, RAP2.2,
RAP2.4, RAP2.7, RAT5, RBCS3B, RbcX2, RBE, RBL, RBL14, RBL2, RBL4, RBL6, RBOH F, RBOHB, RBP45A, RBP45B, RBP47A, RBP47B, RCAR1, RCAR3, RCD1, RCI2A, RCI3, RCK, RCN1, RD20,
RD21A, RD22, RDR2, RE2, REF4, REF6, REM1, REM22, REN1, REV, REV3, RFC1, RFL1, RFNR1, RFR1, RGD3, RGE1, RGF3, RGF4, RGF5, RGF7, RGF8, RGL2, RGLG2, RGLG3,
RGP2, RGP5, RGTA2, RGTB1, RGTB2, RGXT1, RGXT3, RH1, RH36, RH39, RHA1, RHA1A, RHA3B, RHB1A, RHD1, RHL1, RHL2, RHM1, RHS17, RHS6, RHS8, RIC10, RIC2, RIC4, RIC5,
RIC6, RIC7, RIF10, RIK, RIN2, RIN4, RING, RIP1, RIP2, RIP3, RIP4, RK2, RKD1, RKD5, RKF1, RKL1, RKP, RL1, RL2, RL4, RLK1, RLK4, RLK902, RLM3, RLP11,
RLP13, RLP18, RLP24, RLP29, RLP38, RLP44, RLP55, RLP56, RMA1, RMF, RMI1, RNR1, RNR2A, ROC1, ROC2, ROC5, ROL5, ROP1, ROPGEF14, ROPGEF3, ROPGEF5, ROPGEF9, ROS4, ROT3, ROT4,
ROXY2, RP1, RPA2, RPA32B, RPB5E, RPF3, RPK2, RPL, RPL12-B, RPL18, RPL18AA, RPL23AB, RPL34, RPN10, RPN1A, RPN8A, RPP4, RPS13A, RPS2, RPS28, RPS5A, RPS5B, RPS6, RPT2, RPT3,
RPT5B, RR10, RR2, RR23, RR3, RR5, RRA1, RRF, RRS1, RRTF1, RS2Z33, RS31, RS40, RS41, RSH1, RSH2, RSL1, RSL2, RSW3, RSZ22, RTE1, RTFL10, RTFL15, RTFL17, RTFL19,
RTFL2, RTFL20, RTFL6, RTFL7, RTFL9, RTL3, RUG1, RUL1, RUP1, RUP2, RUS3, RUS4, RUS6, RUXF, RVE2, RWA3, RXF12, S6K2, SAB, SAC51, SAC9, SADHU1-2, SADHU2-1, SADHU3-1, SADHU3-2,
SADHU5-2, SAG20, SAP130a, SAPX, SARD1, SARK, SAT32, SAUR36, SAUR9, SAY1, SBH1, SBT3.5, SBT4.12, SBT5.4, SC3, SCAB1, SCAMP3, SCC3, SCI1, SCL13, SCL14, SCL3, SCO2, SCO3, SCPL13,
scpl18, SCPL19, scpl20, scpl26, scpl28, scpl3, scpl30, scpl31, SCPL32, scpl35, scpl37, scpl41, scpl44, SCPL45, scpl46, SCPL51, scpl6, SCR, SCRL15, SCRL2, SCRL20, SCRL27, SD2-5, SDD1, SDE3,
SDF2, SDG11, SDG16, SDG2, SDG25, SDG29, SDG38, SDG40, SDH4, SDH5, SDH8, SDN2, SDP1-LIKE, SDP6, SDR1, SDR2, SDR5, SDT, SEC10, SEC1A, SEC8, SEH, SEOR1, SEP4, SERAT2;2,
SERAT3;2, SERK1, SERK2, SERK4, SETH6, SEX1, SEX4, SFC, SFGH, SFH3, SFP2, SFR2, SFR6, SGF29a, SGR2, SGR9, SGT1A, SGT1B, SHB, SHB1, SHH2, SHL1, SHM3, SHM4, SHM7,
SHN1, SHOC1, SHOT1, SHP1, SHR, SHS1, SHV2, SHV3, SHW1, SIAR1, SIB1, SIGC, SIM, SINAT2, SIP1, SIP1;2, SIP1A, SIP2, SIP2;1, SIP3, SIP4, SIR, SIS, SK 11, SK13,
SK19, SK21, SKD1, SKdZeta, SKIP, SKIP2, SKIP6, SKOR, SKS1, sks17, sks18, sks4, sks5, SKS6, sks7, sks8, SKU5, SLAH1, SLK1, SLK2, SLP3, SMC2, SMC6A, SMG7, SMO1-2,
SMO2-1, SMO2-2, SMT1, SMT2, SMZ, SNAP33, SNC4, SNF7.2, SNI1, SNL3, SNOR37-2, SNOR77, SNRK2.10, SNRK2.7, SNRK2.9, SNX1, SOB3, SOFL1, SOFL2, SOG1, SOL1, SON1, SOS1, SOS2, SOS3,
SOS4, SOT7, SOX, SP1L2, SP1L4, SP1L5, SPA4, SPC98, SPDS1, SPDS2, SPDS3, SPH1, SPHK2, SPI, SPIK, SPK1, SPL, SPL11, SPL12, SPL15, SPL2, SPL5, SPL7, SPL9, SPP1,
SPPL2, SPPL4, SPS1, SPS1F, SPT, SPX2, SQD2, SQE2, SQE3, SQE6, SQP2, SQS1, SR, SR1, SRC2, SRF1, SRF2, SRF6, SRF7, SRF8, SRFR1, SRG1, SRO2, SRS2, SRS5,
SRS6, SRT1, SS1, SS2, SS3, SS4, SSI2, SSL1, SSL3, SSN2, SSR16, ST4A, ST4B, ST4C, STH, STI, STK, STL2P, STM, STN1, STOP1, STP1, STP12, STP2, STP4,
STP6, STT3A, STY17, STY2, STY46, STY8, STZ, SUA, SUB, SUC1, SUF4, SULA, SULTR1;1, SULTR1;2, SULTR1;3, SULTR3;1, SULTR3;4, SULTR4;1, SUMM2, SUR1, SUS1, SUS3, SUS4, SUS6, SUT2,
SUT4, SUVH1, SUVH4, SUVH7, SUVH9, SUVR2, SUVR5, SVL1, SVL2, SVL5, SVR3, SWC2, SWEET11, SWEET12, SWEET2, SWEET3, SWEET7, SWEET8, SWEET9, SWEETIE, SWI3A, SYN2, SYN3, SYP112, SYP23,
SYP31, SYP42, SYP52, SYP72, SYP73, SYTB, SYTD, SZF1, TAA1, TAF6B, TAFII15, TAP38, TAS1B, TAS3, TAS3b, TAT3, TBL1, TBL13, TBL15, TBL16, TBL2, TBL21, TBL26, TBL28, TBL3,
TBL32, TBL33, TBL34, TBL35, TBL36, TBL38, TBL39, TBL41, TBL43, TBL9, TBP2, TCL2, TCP20, TCP3, TCP4, TCP8, TDR1, TED3, TEJ, TEL1, TEL2, TES, TET14, TET16, TET2,
TET5, TET6, TET7, TET8, TEX1, TFL1, TFL2, TGA1, TGA10, TGA6, TGA9, TGG1, TGH, TH1, TH7, TH8, THAS1, THE1, THO1, THO5, TIC, TIC110, Tic20-V, TIC21, Tic32-IVa,
Tic62, TIL1, TIM, TIM17-2, TIM44-1, TIM44-2, TIM50, TIM8, TIM9, TINY2, TIP1;3, TIP2, TIP5;1, TIR1, TL29, TLP-3, TLP1, TLP10, TLP11, TLP3, TLP5, TLP7, TLP8, TLP9, TMK1,
TMKL1, TMN1, TMN6, TMT2, tny, TOC1, TOC120, TOC132, TOC159, TOC34, TOC64-V, TOC75-IV, Toc90, TOE2, TOE3, TOM20-3, TOM3, TOP1BETA, TOP3A, TOPP1, TOR1, TOZ, TPC1, TPD1, TPK1,
TPL, TPPD, TPPE, TPPF, TPPG, TPPH, TPPJ, TPR1, TPR12, TPR15, TPR16, TPR2, TPR3, TPR6, TPR7, TPR9, TPS04, TPS1, TPS10, TPS13, TPS3, TPS5, TPS9, TPST, TPX2,
TRA2, TRE1, TRFL10, TRFL6, TRFL7, TRH1, TRM11, TRM12, TRM13, TRM14, TRM15, TRM19, TRM20, TRM21, TRM22, TRM23, TRM24, TRM25, TRM27, TRM28, TRM31, TRM33, TRM4, TRM7, TRM8,
TRM9, TRN2, TRO, TRP1, TRX1, TRY, TRZ4, TSA1, TSD2, TSF, TSO1, TT12, TT16, TT2, TT4, TT7, TT8, TTA1, TTA2, TTL, TTL1, TTL2, TTL3, TTL4, TTN1,
TUA1, TUB2, TUB7, Tudor2, TUF, TY1, TYRDC, U1A, U2.4, U2.6, U2.7, U2A', U2AF35B, U3B, U49.1, U6acat, UAP56a, UBA1, UBC11, UBC17, UBC19, UBC20, UBC23, UBC25, UBC27,
UBC29, UBC3, UBC30, UBC5, UBC8, UBC9, UBL5, UBP11, UBP12, UBP13, UBP14, UBP16, UBP17, UBP18, UBP19, UBP23, UBP26, UBP27, UBP5, UBP8, UBQ12, UBQ14, UBQ8, UCC2, UCH1,
UCH3, UCNL, UCP2, UCP5, UFO, UGD1, UGE1, UGE3, UGE5, UGLYAH, UGP2, UGP3, UGT71B1, UGT71C3, UGT73B1, UGT73C6, UGT73D1, UGT74B1, UGT74D1, UGT74F1, UGT75B1, UGT78D3, UGT85A1, UGT85A2, UGT89B1,
ULI3, ULT1, UMAMIT11, UMAMIT12, UMAMIT14, UMAMIT15, UMAMIT17, UMAMIT20, UMAMIT22, UMAMIT24, UMAMIT26, UMAMIT29, UMAMIT30, UMAMIT31, UMAMIT32, UMAMIT35, UMAMIT41, UMAMIT42, UMAMIT44, UMAMIT45, UNE1, UNE12, UNE4, UNE7, UNG,
UPB1, UPI, UPL4, UPL7, URE, URED, URH1, URO, UTR2, UTR6, UVH3, UVR3, UVR8, UXS4, UXS6, VAD1, VAM3, VAMP713, VAMP725, VAMP727, VAP27-1, VAP27-2, VATG3, VCL1, VDAC4,
VEL2, VHA-A1, VHA-A2, VIIIA, VIM5, VIP1, VIP2, VIP4, VIP5, VIT1, VLN1, VLN2, VLN3, VLN4, VLN5, VND1, VND7, VPS20.2, VPS22, VPS24.2, VPS26A, VPS28-1, VPS34, VPS35C, VPS41,
VPS45, VPS54, VPS60.1, VRN1, VSR1, VSR6, VSR7, VTE5, VTI13, WAK1, WAK3, WAT1, WAVE2, WAVE5, WAVH1, WES1, WHY1, WHY3, WIH1, WIH2, WIP1, WIP3, WIP4, WIP5, WIT1,
WLIM2a, WLIM2b, WNK1, WNK2, WNK3, WNK4, WNK9, WOL, WOX1, WOX11, WOX12, WOX13, WOX14, WOX2, WOX4, WOX5, WOX7, WOX8, WPP1, WPP2, WPP3, WR3, WRI1, WRI4, WRKY14,
WRKY17, WRKY20, WRKY21, WRKY25, WRKY27, WRKY28, WRKY30, WRKY32, WRKY36, WRKY38, WRKY39, WRKY4, WRKY41, WRKY47, WRKY51, WRKY54, WRKY55, WRKY57, WRKY59, WRKY61, WRKY62, WRKY65, WRKY69, WRKY7, WRKY70,
WRKY75, WRKY8, XBAT31, XBCP3, XCP1, XCT, XERICO, XGD1, XI-I, XIC, XIF, XIG, XIH, XIK, XIP1, XK-2, XPB1, XPL1, XPO1B, XRCC2, XRN2, XRN4, XTH10, XTH11, XTH14,
XTH18, XTH21, XTH24, XTH26, XTH28, XTH29, XTH30, XTH31, XTH32, XTH33, XTH4, XTH7, XYL1, XYL4, XYP2, YAB3, YAK1, YLS5, YSL1, YSL3, YSL5, YSL8, YUC1, YUC2, YUC3,
YUC4, YUC5, YUC8, YUC9, ZAC, ZAT, ZAT11, ZCF125, ZCF37, ZDS, ZEU1, ZF14, ZF2, ZFHD1, ZFP11, ZFP2, ZFP3, ZFP4, ZFWD1, ZIF1, ZIFL1, ZIFL2, ZIGA4, ZIP1, ZIP10,
ZIP3, ZIP4, ZIP6, ZIP7, ZML1, ZPR1, ZPR4, ZW18, ZW2, ZWI
